# cytoplasm (part 1 of 4)

Organism: Homo sapiens
Source: Harmonizome dataset COMPARTMENTS Curated Protein Localization Evidence Scores
Set type: cellular component
Association: protein-cellular component associations by integrating evidence from manual literature curation
Measurement: association by literature curation

All of the contents of a cell excluding the plasma membrane and nucleus, but including other subcellular structures. (Gene Ontology, GO_0005737)

Genes (9545):
SPPL3, OPA1, ITGA8, CHST2, CHST5, CHST4, CHST6, BCL2A1, IGF2R, SLC36A1, ART1, CPEB4, CPEB3, CPEB2, ABAT, OPA3, SIDT2, ABCE1, PRKAR2A, PRKAR2B, VMP1, TIMM44, ERGIC2, B3GAT3, B3GAT2,
B3GAT1, CALM2, CALM3, SPG21, CALM1, GSDMA, GSDMC, DLGAP5, C19orf12, FBXL14, PTPN13, PTPN11, PTPN14, HLA-DQB1, HLA-DQB3, CHMP7, HOXA10, ENTPD6, MPDU1, GCNT1, GCNT2, LPCAT4, LPCAT2, LPCAT1, DLEC1,
PDK3, PDK2, EBP, PDK4, LNPEP, SEC61A1, PECR, DDIT3, DDIT4, ATP5F1C, NPC1, RAB3GAP2, RAB3GAP1, DAG1, ETHE1, SGSM3, SRD5A3, GGA1, GGA2, FHOD1, FHOD3, PSMB6, PSMB5, PSMB3, PSMB2,
PSMB1, NPM2, NACC1, BEX1, TMEM165, TAP1, TAP2, SELENOF, KRR1, SLC18A2, SLC18A1, PHAX, SUGCT, RAB33B, SLC17A5, SLC17A3, STS, RPL12, SYT1, SYT4, FUBP3, SYP, SMPD1, SMPD3, BRIP1,
PATL2, ENO3, ANKFY1, OBSCN, MCL1, SORBS2, FBXO10, BCLAF1, PLA2G6, PLA2G3, CCDC78, FKBP1A, MAP10, VGF, MAP1S, CCP110, RPL18A, EPB41L5, ACSS2, ACSS1, WNT2, WNT1, AGXT, WNT4, PCNT,
ILF3, ILF2, BOK, PPT1, NGLY1, OTULIN, TGS1, ADAM10, HAGH, G3BP1, PCSK9, PCSK2, PCSK1, PCSK6, PCSK7, DCAF1, CDC34, UNKL, CCNA2, DIAPH2, VPS28, DYNC1I2, PPP1R13B, PPP1R13L, ATP7A,
ATP7B, MPHOSPH9, MPHOSPH8, MPHOSPH6, ADSS2, GAS2L1, GAS2L2, JPT2, ZW10, TNNT1, CDC42EP2, CDC42EP5, ABI2, ABI3, TESC, PITPNC1, AOC2, IL26, CLINT1, AHRR, ADCY4, ADCY2, ADCY3, XRCC3, XRCC4,
ELAC2, ADCY10, KCNA5, OPTN, BHMT, MCCC1, ACACA, ACACB, CYFIP2, LHPP, BCL3, BCL2, CLMP, MTM1, SERPINB9, SERPINB8, CSNK1G1, SERPINB2, SERPINB5, SERPINB6, ELP5, ELP4, ELP3, ELP2, KLHDC3,
SPATA13, SPATA18, CPLX2, HFE, GPR143, CITED1, RIN1, RIN3, WWOX, RIPK3, RIPK2, SRCIN1, MMS19, LINC01547, FBF1, RASA4, RASA1, RASA2, ACTN2, ACTN1, BEX3, ACTN4, EZR, AMER1, ABLIM2,
RAB6A, RAB6B, RAB6C, DAOA, GDI2, SPART, SPTA1, HGSNAT, CRYZL1, SERF2, NAT8, NAT2, NAT1, KYAT1, COX5A, COX5B, TMEM254, SLC35F6, SUPV3L1, SYNCRIP, TYR, PDXK, ALG2, ALG3, PDXP,
RTN1, RDM1, INMT, FECH, ADAP1, ADAP2, KLHL12, KLHL14, SLN, PHYH, ZNF655, RAPGEF1, RAPGEF2, POC1A, POC1B, SNRPD3, SNRPD2, SNRPD1, GLDC, PC, GPHRB, GPHRA, MARK2, IGBP1, TPD52L2,
TPD52L1, WDR11, USP9X, ZFP42, PLOD3, APEH, H6PD, SLC25A31, SLC25A32, POMT1, AIF1, AGPS, GPC1, NSD2, NXF2B, ALDH3A2, ALDH3A1, EDC4, PSMD10, NMI, EXOSC10, MOBP, MYLK2, MOB4, EEF1A1,
GCHFR, MNDA, CEP43, CALY, CALR, CHPF, DHX29, AGMO, RFFL, RAB27A, RAB27B, CYP2D6, SPRR4, SPRR3, TRIM9, TRIM2, TRIM5, TRIM4, TRIM7, TRIM6, PPA1, NUP62, SIPA1, SSX2IP, DCXR,
SKIL, CYTH1, CYTH3, CYTH2, DPH3, SPAST, THRA, TAF4B, PPP6C, CEP128, EIF4EBP3, SH2D1A, PDHA2, PDHA1, MRPS17, CKMT2, CD247, FMR1, CALCOCO1, CALCOCO2, RGS5, RGS6, RGS2, CDK2AP1, MLYCD,
MRPS9, MRPS6, MRPS5, IFI30, FAT1, AKR7A3, PLCD3, PLCD1, GNMT, CKMT1A, CKMT1B, BCL2L14, BCL2L11, BCL2L13, ALDH1B1, BLOC1S6, BLOC1S1, NADK2, OCA2, YBX1, YBX3, SDCCAG8, NCOA3, STARD3NL, ERO1A,
GUCY1B2, AP1S1, IDI1, IDI2, PGR, TRAIP, UBA52, DND1, BTG3, FANCG, FANCC, FANCA, FANCL, CA5B, CA5A, HNRNPA1, HSPD1, CIAO3, FUT2, ATP10A, ATP10B, ATP10D, SCRIB, TYMS, PRTN3,
CTSH, CTSK, CTSL, CTSO, CTSA, CTSB, CTSC, CTSD, CTSE, CTSF, CTSG, CTSZ, CTSS, AMMECR1, WASHC5, UBA2, UBA1, RPAIN, GNS, RPAP2, TMEM33, NT5C1A, SDS, POGZ, PEX11G,
LYN, ACOT11, IP6K3, NACA, PDGFC, TP63, MARS2, CRHBP, FERMT2, CRNKL1, TPTE2, USP6NL, USP10, USP11, USP14, USP15, USP18, USP19, UBAC2, FXR2, CHCHD3, RPL7A, CHCHD6, CHCHD4, OVCA2,
HNMT, TMTC2, VWF, B4GALNT1, GSTA4, GSTA1, GSTA2, GSTA3, DYNLT3, STRAP, UBL4A, PLPBP, AGAP2, BASP1, YWHAQ, YWHAB, YWHAG, FCRLA, FCRLB, CHST12, WNK3, PLD6, PLD1, SCO1, ACSBG2,
TSLIG3B, SMIM14, HACE1, PPID, PPIC, PPIB, PPIA, FGF1, DCPS, PTHLH, DCP2, ATF6B, PDE7A, TDP2, PIR, AMT, RBM27, RBM25, RBM22, EPHA5, EPHA3, ARL1, ARL3, ARL2, ARL6,
RRM2, RRM1, ZC3H12D, TH, TF, TXNL1, CYP3A5, SRSF10, ZFYVE21, SULT1E1, TPCN1, BBOX1, SLC4A1, DCTN3, RPS4Y1, KNTC1, PLCL2, MOB1B, TRAK1, ITGB1, ITGB3, AICDA, RAN, ALDH5A1, TEFM,
MAOB, MAOA, NEIL1, SNCAIP, C1QBP, RCE1, ABCB7, ABCB6, ABCB9, GOLGB1, PMAIP1, GADD45A, GADD45B, GADD45G, HERC1, HERC3, HERC2, MKNK2, MKNK1, LRP2, LRP6, HLA-DOA, HLA-DOB, STIM1, STIM2,
ANTXR2, MAP6, MAP7, CAMLG, PTPN22, PTPN23, PLEKHF2, CHIT1, YY1AP1, HLA-DQA1, HK2, HK1, MSRA, MAPKAPK5, MAPKAPK2, PDHX, PDHB, SAMD8, SAMD9, FAM111A, FSHB, PEF1, AP5Z1, ARFRP1, PSMG1,
GDAP2, GDAP1, FAHD1, ILDR1, CDCA7, CDCA8, SPRED2, RELA, HDGF, KLK5, KLK6, KLK7, KLK8, TRIM6-TRIM34, COPS2, COPS6, COPS4, COPS5, FDFT1, CYP27A1, DDRGK1, CYP24A1, PATL1, MAD2L2, MAD2L1,
GALNS, DYNLL1, GLO1, TTC17, TTC19, INF2, OBSL1, KIF16B, CATIP, SFRP1, SFRP4, WAPL, CEMIP, LACRT, AADAC, COL6A1, KLK13, KLK11, PCM1, MAD2L1P1, LRRK2, MRPL11, MRPL12, MRPL13, MRPL18,
KDSR, SNCB, RNF126, RTRAF, NFKB1, NFKB2, RAB40AL, SIAH1, SIAH2, PHLPP1, P2RX4, RMDN3, DENND1A, DIS3, BAP1, SHARPIN, TUT4, PTGR1, BPNT2, CHKA, CHKB, DST, CAPZA1, RGCC, NFATC2,
RPL37A, GFER, CYP26B1, ALKBH8, VPS53, ALKBH7, ALKBH3, ALKBH1, VTI1A, VTI1B, CHERP, TEKT1, TEKT2, FOS, SAFB2, SEC14L2, UPF1, IL1A, COMT, IL15, PINX1, LTA4H, ZDHHC21, AKR1B1, SOD2,
SOD1, TYSND1, MAPK3, MAPK1, CREB3L2, SERPINA2, SERPINA5, FOXRED2, ANP32B, ANP32A, ALMS1, RASGRP2, RASGRP1, RASGRP4, HSCB, HCK, ZNF425, NEDD9, RUBCN, DDHD2, DAB2, RAB5A, RAB5C, RAB5B, RAB29,
COX6C, ADSS1, OGT, SLC35H1, SLC35C1, CRHR1, TECPR1, COQ4, FCHO2, RIC8B, RPS26, RPS27, RPS24, RPS25, RPS23, RPS20, RPS21, RPS28, RPS29, CHMP1A, PREP, MIEN1, TMBIM4, TMBIM1, NOSIP,
ENTPD4, ENTPD2, ODF2, STAMBP, CNTLN, VHL, CDKN3, UBE2G2, CIAO2B, SGPL1, APBB1, WDR6, COX6A1, COX6A2, XRRA1, SNX33, RNASET2, CCNDBP1, NUS1, ATP6V1E1, HSD17B8, PRMT2, HSD17B1, HSD17B4, ALDH3B1,
PSKH1, TNFRSF25, HTATIP2, SLC29A3, SARM1, ACADSB, SHOC2, ERCC1, ERCC2, MRPS16, MRPS15, MRPS14, MRPS12, MRPS10, PFKM, PFKL, PRIMPOL, THOP1, CLEC4M, SSR1, SSR2, SSR3, SSR4, CASP8AP2, HM13,
PGK1, OXA1L, SLC12A4, DPM3, DPM2, DPM1, CHURC1, CKAP4, BCL2L1, ITSN2, TDP1, FAM193B, PCMT1, CPA3, OS9, ARG2, ABL1, TMED7, TMED5, TMED3, TMED2, TMED1, BAIAP2L1, HNRNPU, TMED9,
HNRNPK, HNRNPD, SRP54, SPATA2, PTRH2, HIPK2, MFSD12, ATAD1, TCIRG1, FRAT1, MTIF2, FAM20B, AGGF1, EEA1, FXN, ARL2BP, CHM, RINT1, SH3BGRL, PINK1, CAMTA1, RPS6KB1, TRADD, RPS6KB2, ST6GAL1,
ERO1B, SULT2A1, DCAF7, DCAF8, MTPAP, FBP2, LARGE1, CDK11A, HMGCS1, HMGCS2, CALHM1, HPN, FBP1, DELE1, DVL2, URI1, RPL8, RPL9, RPL6, RPL4, RPL5, RPL3, FEN1, ERMAP, TROAP,
ITM2C, PAXBP1, RPL7, APAF1, HOOK2, HOOK3, HOOK1, MIEF1, MIEF2, BPIFB3, WDR41, WDR44, WDR48, NMRAL1, ACO1, TMEM67, MCAT, PHETA2, PHETA1, ITM2B, KLHL41, TWNK, VPS25, MAP3K10, ZNF540,
RARA, RARB, NMT2, PTGES3, PTGES2, CCAR2, MRPS18A, MRPS18B, MRPS18C, VPS52, DNAJC13, DNAJC10, DNAJC19, EDF1, TPGS1, KIAA0319L, ECH1, HARS1, RAB22A, SALL4, SALL1, CYP1A1, CYP1A2, FIS1, CYP2A6,
PCP4, LEPROT, RHOT1, RHOT2, NOX5, GET4, GCH1, CNKSR1, CNKSR2, TBC1D17, TBC1D14, HSPA1B, HSPA1A, ELP1, ZBED4, DKC1, PTGIS, CLTCL1, HSPA13, HSPA14, PDE2A, MEN1, OTUD7B, TTI1, AHR,
STK38L, PKHD1L1, AP3M1, CNOT12, LAPTM4A, DHFR2, ESYT1, ESYT2, ESYT3, CXCR2, CXCR4, MPLKIP, HHATL, GPBP1, CEP250, MTHFD2, KNL1, PXMP4, CYP2C18, NUDT16, FHIP1B, AQP7, AQP4, AQP3, MPV17L,
GUCY1B1, ACTC1, RACK1, FHL2, FHL1, PAWR, RAD51C, ARL4A, DNA2, TP53BP2, DARS1, GLRX2, S100A11, S100A13, S100A12, S100A14, S100A16, GRK4, GRK5, KLHL5, KLHL2, KLHL3, KLHL1, SERPINB10, SERPINB13,
SERPINB12, BSCL2, GSTT2B, SYNE1, SYNE2, CAMKMT, OTC, AVL9, UBQLN2, UBQLN1, UBQLN4, DAPK3, DAPK2, DAPK1, ULK2, ULK3, ULK1, UBL5, STK11, GRB14, HSD17B11, ZNRF1, ZNRF2, FLNA, TESPA1,
NACA3P, RPGRIP1L, COPS7B, NAF1, CERKL, HDAC1, HDAC3, HDAC2, HDAC5, HDAC4, HDAC7, HDAC9, HDAC8, CSTA, CMC2, CRNN, CTNNA2, ATP2C1, TFB2M, MAN1A1, MAN1A2, HDAC10, IKBKG, SYNM, ZBP1,
MGME1, ACSF3, RBFOX1, SYN3, DDX60, NLRC5, NLRC3, RAP1GAP, MALT1, NMT1, PTTG1IP, UBE2L3, PREX1, STT3B, STT3A, RGS17, HIF3A, MZT2B, PMM2, PMM1, ZNF703, ZC3H14, DHX9, XPC, GTSE1,
DENND4B, SWAP70, PHLDA1, LRPAP1, SMAD5, SMAD7, SMAD1, SMAD2, SMAD3, FYCO1, MGRN1, RHEBL1, CNTF, PNP, MR1, APP, APC, CYP2R1, CYP8B1, TXNIP, CLIC4, CLIC5, CLIC2, CLIC3, CLIC1,
PUM3, CTCFL, CDC5L, SBDS, AP2A1, CLC, NSUN2, NSUN4, DMD, GAB2, PCTP, MPIG6B, ASAP2, OCRL, HILPDA, WASHC4, CALCRL, ANKLE2, CSNK1G3, ARHGAP21, RSAD2, GALK1, DYNC1LI1, ABCG1, ABCG2,
PLSCR1, SLA2, SH3BGR, GNA13, GNA11, OGDH, PEG10, CSNK1A1, RAP1B, RAP1A, LDLR, ACRV1, TOB2, BIN1, SULF2, SULF1, TFG, RND3, ICMT, ATP6V0A4, ATP6V0A1, ATP6V0A2, ATP5F1A, NPAT, LLGL2,
LLGL1, ACOX2, ACOX3, ACOX1, RABGAP1, NANS, ENDOG, LMNA, ENDOU, BDH1, SPG11, FLVCR1, GGPS1, STAT6, PDCL3, CCM2, KRT7, KRT5, KRT8, DACT1, MOGS, INSC, SPTBN5, SPTBN4, SPTBN2,
MRPL39, CRABP2, RREB1, TP53AIP1, CFAP410, PRF1, NMD3, BAIAP2, POLDIP3, ALDH18A1, NUP85, YTHDF2, GLB1, PYCARD, DUSP21, DUSP23, DUSP26, UBE2D1, APOD, APOE, APOB, CCDC50, WASHC3, CABP5, CABP2,
CABP1, CAVIN2, ALAS1, ALAS2, CDCA7L, APBA3, SSUH2, RAI1, TTBK2, ACBD5, DFFA, DFFB, MRPL43, MRPL42, MRPL47, MRPL46, MRPL44, MRPL49, MRPL48, NGB, UNC93B1, NEK6, NEK7, NEK2, CCSAP,
G0S2, CCDC6, CCDC8, NDFIP2, STAB2, ECE2, ECE1, ACADVL, CAV2, CAV3, CAV1, SKAP1, PITPNA, CLEC7A, MRPS28, MRPS26, MRPS27, MRPS24, MRPS25, MRPS22, MRPS23, MRPS21, JMJD7, APPL1, APPL2,
MEMO1, SIGMAR1, ZP3, STK11IP, NFS1, FBXL5, DES, HTR2B, GBA2, TBPL2, TBPL1, ATP5PF, ATP5ME, ATP5PD, ATP5PO, ME3, ME2, ATP5F1B, ATP5F1E, ATP5F1D, TBK1, CLPX, CLPP, NHERF1, CPQ,
CYP46A1, LMTK2, KRT14, KRT10, KRT19, KRT18, MIA3, ACAA2, ACAA1, ARIH2, ARIH1, SUFU, PLA2G4C, PLA2G4B, PLA2G4A, CMTM8, NDUFA11, NDUFA12, NDUFA13, ALDH1L1, DIABLO, UGT3A1, TRDMT1, MTOR, HIP1,
CTNS, CIDEC, HSF1, KPNA5, B4GALT1, B4GALT3, B4GALT2, B4GALT5, B4GALT4, B4GALT7, SULT2B1, PTPN3, HSPB7, HSPB2, HSPB3, HSPB1, HSPB8, HSPB9, PBXIP1, IREB2, BOLL, CSPG5, ZKSCAN3, HMOX1, HMOX2,
FNIP1, FNIP2, PSMA3, PDCD4, PRUNE1, ARFGEF1, ARFGEF2, KARS1, RAB39B, SEC22B, ELANE, PDCD10, ATP5IF1, PRNP, TMEM59, ACLY, MGST1, LSS, PRSS55, PRSS50, MPV17, LIN28A, VAPB, VAPA, FOXO1,
DMTN, CBLIF, WDR77, CDO1, PIP4K2C, DMBT1, PRKG1, PMEPA1, PDGFRB, QSOX1, NDOR1, BABAM1, AGRP, RABL6, RUFY1, ACSM1, TRIM27, TRIM21, TRIM22, GNPAT, DNAJC21, BAG3, BAG1, BAG6, BAG4,
ATXN10, KANK2, KANK1, CANX, ABHD5, TWF2, AKAP11, SSU72, MTRFR, AGO1, AGO2, MAPK14, MAPK12, CYP2B6, AMFR, USO1, RPS18P12, PICK1, LPXN, TARBP2, PTPA, PTGDS, TBC1D20, TBC1D25, FUNDC1,
WDFY3, WDFY1, MECR, SLC27A5, SLC27A4, SLC27A2, AK9, AK2, AK1, TBCC, TBCA, ALOX5AP, MME, ALOX15B, SLC24A5, IMPDH1, EXOSC8, EXOSC9, BCKDK, EXOSC2, EXOSC3, EXOSC4, EXOSC5, TULP4, DISC1,
IFI16, LRRFIP1, LIMS1, ACKR1, ACKR3, GPER1, OMA1, PCYT1B, TNRC6A, CARD9, ERP29, ARHGEF2, RHBG, MTG2, MTG1, MAEA, RBSN, MAEL, UFM1, SP100, PARG, AOC3, PARN, DDX4, DDX6,
DDX1, SLC7A8, SLC7A5, IPO9, IPO7, IPO5, RAB8B, RAB8A, STOX1, NIFK, PAQR3, SIL1, ACAD10, ACAD11, PLOD2, CMPK1, PLOD1, ADGRF5, ALDH6A1, JPH1, PIK3C2A, LST1, CEP76, PRKRA, USP17L2,
TST, TANK, AP1S2, AP1S3, KAZN, DCSTAMP, FUT7, FUT6, FUT5, FUT4, FUT3, FUT1, FUT9, FUT8, ATP5MF, SF1, DDX39B, PEX11A, PEX11B, PAFAH1B1, PAFAH1B3, PAFAH1B2, ACTB, STARD13, MT1X,
STARD9, MT1E, MT1F, MT1G, BLVRB, BLVRA, F13A1, ETS1, MGAT1, MGAT2, MGAT3, MGAT5, GLRX, MMP2, GNPTAB, IRF2BP2, USP30, USP32, USP33, SHMT2, SHMT1, LDLRAD4, WARS1, RHBDF1, CTNND1,
ATL3, ATL2, ATL1, PIN1, PIN4, SMOX, MAN2B1, IGHMBP2, GSK3A, GSK3B, MSTO1, CARD11, NBR1, CASC3, FGF13, VCAM1, GPBAR1, CYP2C19, TFAM, TMX1, DAZAP2, MLC1, VAC14, APRT, GEMIN7,
PUM2, AKTIP, CYP2J2, XIAP, UBIAD1, AQP1, ERAL1, NHS, APOL2, NOS2, NOS3, LCP1, SMAGP, XYLT1, TMEM86B, OGA, PKM, CEP170, NAPRT, MMUT, ATP6V0B, ATP6V0C, LAMP5, LAMP3, LAMP2,
LAMP1, DUT, ALDH2, UQCR11, ASAH1, ZNF66, NCAPG, CIAO1, PARP4, TRPM8, TRPM4, SULT1C2, SULT1C4, TFDP3, EIF3C, EIF3D, EIF3G, BCAS3, BNIP3L, LIMK2, KIRREL1, LIMK1, MYG1, PIK3R4, TICAM2,
REEP1, REEP2, REEP4, TSKS, FER, FES, MAPK8IP1, MAPK8IP2, MYCBPAP, SEC31B, SEC31A, ANKRD1, ANKRD2, LONP2, LONP1, DLG1, RCC1, FHIT, SQLE, SPTLC2, SPTLC3, SPTLC1, ABCD1, ABCD3, ABCD2,
ABCD4, GRAP2, NDUFAF5, NDUFAF4, NDUFAF7, NDUFAF6, NDUFAF1, NDUFAF3, CHAF1B, BIN2, TIMM50, HLA-DMA, SYTL4, SYTL2, VOPP1, PLEKHH2, MTRR, MAVS, TK2, TK1, MSLN, DNAJB4, NDFIP1, CIB1, MFN2,
MFN1, SVIL, CYP7B1, CFAP298, UQCRQ, UQCRH, UQCRB, ATP6V0D2, ATP6V0D1, FLCN, THEM5, THEM4, PTPN9, PTPN2, PTPN1, PTPN7, PTPN6, PTPN4, NNMT, C10orf90, ARRB2, ARRB1, GPNMB, AKAP8L, PSMA1,
PSMA7, PSMA5, ENKD1, GPAT4, AGPAT3, GPAT3, FOXO3, FOXO4, HTR4, EIF3CL, UBR4, CCNY, CCNF, CCNO, UAP1, A1CF, CD302, PIAS3, GSTP1, SDHA, SDHC, SDHB, SDHD, CYP3A43, SMG7,
SMG6, SMG1, DLG4, SLC66A1, CAPZB, RTL10, GLMP, TOMM5, GSTO1, SKIC3, NELL1, HMGB2, CHP2, PDE10A, GEMIN8, GEMIN6, GEMIN4, GEMIN5, MLKL, KIF18A, KIF18B, TGM3, EIF3H, EIF3I, EIF3J,
EIF3K, EIF3L, EIF3M, EIF3A, EIF3B, EIF3E, EIF3F, MKKS, BARD1, TUBD1, DNAJB6, SGSH, RNF146, GRSF1, PADI3, PADI4, ATP6V1C2, ATP6V1C1, INPP5B, INPP5J, INPP5K, CNST, VPS37D, VPS37C, VPS37B,
VPS37A, CHIA, RBM8A, CBR4, CBR1, CBR3, ANXA1, ANXA3, ANXA2, ANXA5, ANXA4, ANXA9, POU5F1, SASS6, M6PR, CPT2, PYGB, BAMBI, NXF5, NXF1, NXF2, NXF3, FAF1, PGM5, FAF2,
PGM1, STRADB, RPL35A, GCN1, PPP1R12A, BCAP31, VPS35, VPS36, VPS39, KCTD5, UPF3A, ZFYVE16, MMP14, CDAN1, GPRC5A, GPRC5C, TSC1, SCLT1, CPOX, ALG10, ALG12, BANF2, AHSP, IL37, IL33,
HMBOX1, COX14, CAMK2N2, HYOU1, AMACR, AZU1, ERAP1, RIGI, GATM, GATB, GATC, EGLN3, EGLN1, DNAH5, DNAH9, ETF1, GNB4, GNB1, GNB2, RP2, BPTF, SYMPK, TNMD, CLN5, CLN3,
CLN8, RBX1, HRAS, DTNBP1, UCHL5, UCHL3, PRELID1, PPP6R3, FLNB, LETM1, PXDN, LANCL2, LANCL1, RAB7A, APLP1, SCTR, PAIP2, DCAF12, TXN, TXK, WARS2, MYOZ2, UROS, UROD, ANPEP,
KLHL20, KLHL22, POLB, GGH, PGAP6, TMEM8B, SGMS2, SGMS1, PRC1, EPS15, CREB3, PRCP, ZNF395, ZNF396, ZNF397, LPP, ARL4D, ARL4C, GLE1, GALNT1, KIF14, KIF15, PSEN1, WDR26, ASCL2,
NAGLU, IGF2BP1, IGF2BP2, ZFP36, NLRP12, SLC25A22, SLC25A21, SLC25A26, SLC25A27, SLC25A24, COPB1, COPB2, MKS1, MAGEC2, POFUT2, POFUT1, SNX17, SNX16, SNX15, SNX13, SNX12, SNX11, SNX10, SNX18, P3H2,
MAP4K5, MAP4K4, GPD1, GPD2, MICU2, MICU1, NUMB, PXK, MSRB3, PPIP5K1, EEF1B2, BRAP, HAX1, UPF3B, PLS1, PLS3, CLASP2, CLASP1, CLEC2D, HACL1, XPO1, XPO7, XPO6, XPOT, SPARC,
SLIT3, SLIT2, NOLC1, CIRBP, DBI, DBH, MANBA, DBT, TDRP, PPP5C, PRG2, PRDX6, PRDX5, PRDX3, PRDX2, PRDX1, AP3S2, AP3S1, AXIN2, AXIN1, RDH10, IFI27, CD34, ORMDL2, ORMDL3,
ORMDL1, CD3D, ACADS, SEC16A, ACADL, ACADM, NFE2, ATOX1, PLCE1, DEF6, GALT, SORD, GALC, ALDH1A1, ALDH1A2, ALDH1A3, EYA1, EYA2, PIEZO1, RBP1, RBP2, MAF1, CTIF, TSC2, RCN2,
RCN1, RHOH, RHOB, RHOA, OGFOD1, RASGRF2, NCS1, PRPF19, TRAF3, TRAF4, TRAF5, TRAF6, ESD, DSPP, VASH2, NRSN1, GRM4, GRM6, GRM7, DYRK2, CEP41, RUMY1, HSPE1, GK, TWIST2,
DHTKD1, GPT, DHRS9, DHRS4, DHRS2, TPR, HRK, SNAI2, SNAI1, HRC, ECHS1, TOR2A, CYP4B1, FLT4, FLT1, PODN, SET, PRKX, FEM1B, PFKFB1, PPP4R4, TMED10, DEAF1, MAP3K4, MAP3K5,
PSRC1, DZIP3, DZIP1, RRM2B, TP53, SRPRB, CTDNEP1, LCK, FBXL4, PITRM1, TOMM20, TOP2B, ECPAS, NKD2, RPL37, NUMA1, RPL31, DGKZ, IDH3B, DGKQ, VKORC1L1, DGKH, DGKI, DGKG, DGKD,
DGKE, TXNDC17, TXNDC12, GADD45GIP1, ENC1, BLOC1S5, VEGFA, BLOC1S3, BLOC1S2, EMC9, EMC8, FLOT1, FLOT2, EMC3, EMC2, EMC1, EMC7, EMC6, EMC4, AARS2, FOLH1, APPBP2, MEAK7, EXOC1, ANK1,
CENPM, CPAP, CENPF, RAMP2, SSH1, CENPU, DHX30, MYO9B, ATAD3A, NR4A2, NR4A1, NDUFB9, NDUFB8, NDUFB7, NDUFB6, NDUFB5, NDUFB4, NDUFB3, NDUFB2, NDUFB1, DNAH11, STAP1, PHB1, ATRAID, FNBP1L,
CDK5R1, RBM38, EPHB1, TP53INP1, TP53INP2, MELK, ZNF35, CARD19, SH3GL2, UGGT1, UPP2, SPAG9, P4HB, SPAG5, SPAG1, POFUT3, C6orf89, CIMAP1D, GOPC, STEAP3, STEAP2, STEAP4, UBASH3A, WHAMM, GABARAP,
SPTSSA, SPTSSB, CBL, SLC22A4, PRDM1, CLN6, ABCA7, ABCA2, ABCA3, NBEAL2, SCN8A, ZC4H2, NCK1, NCK2, DERL1, DERL2, DERL3, IBTK, CLVS2, GMPPB, RAD51, RNF34, TPPP, TPP1, FAM110C,
SPTB, SNTG1, MYLK, YME1L1, GORASP2, FNDC3A, SURF4, CGAS, SPACA7, SPACA3, STK35, STK36, STK38, DNAAF2, CYP7A1, CRYAA, GSTT2, MAP2K2, MAP2K1, SCAP, MINK1, ATP5MC3, ATP5MC2, PSMF1, LDHC,
AIPL1, SNF8, IKZF3, CACYBP, CAND1, SPX, SPR, SP1, GOLIM4, SPPL2A, SPPL2C, SPPL2B, ATP2A1, ATP2A2, ATP2A3, FBXL15, CYP27B1, AFTPH, PIPOX, ATP1A3, ATP1A2, ATP1A1, SPHK2, SPHK1, ATG4D,
DPYSL2, MLF1, CFLAR, RSPH1, LARP4B, API5, HLA-DPA1, DENND4C, ITGB1BP1, RAC2, RAC3, RAC1, VCP, PBX1, AIRE, TUBG1, UXT, CLCN3, CLCN7, CLCN6, CLCN5, DNAJA3, UTRN, MRPL27, MRPL20,
MRPL23, MRPL28, RNF130, RNF135, RNF139, MRC1, MYO1C, MYO1A, DENND6A, CEP57, LGALS3, LGALS1, TRNT1, ATG101, LPGAT1, WRAP53, TAX1BP3, PTGS2, PTGS1, LGTN, SMAD4, EVI5, RASSF9, RASSF2, RASSF5,
CHD3, CHD4, SKIC2, TTC5, TTC1, PIKFYVE, TTC8, CAPS, MPO, POLRMT, GRPEL1, QRSL1, ADH7, ADH6, ADH5, ADH4, PMVK, DBN1, BCAT2, BCAT1, CYP26A1, NFU1, RRP1B, HSP90B1, CAMSAP3,
ACAT1, ACAT2, LIMD1, ZFYVE27, ZFYVE26, TPCN2, ZFYVE28, CMTR2, ERC1, SLC37A4, CDK16, CDK14, BFSP2, BFSP1, B3GNT1, TSFM, HLA-DRB3, HLA-DRB1, HLA-DRB4, HLA-DRB5, YIF1A, FN1, RHO, AAMP, HYPK,
CNOT6L, PTK2, PTK6, ITGB3BP, DDX20, RAB3IP, PARD6A, PEX26, STOML2, FBLIM1, DAXX, NT5C, GNAQ, PTCD2, PTCD3, PTCD1, AGFG1, GET3, CRYGC, NMNAT2, NMNAT3, UBE2I, NCCRP1, UBE2O, NAA11,
TREML1, GPAA1, UBE2B, SLC44A2, MSI2, C1D, COQ7, COQ3, HBB, WWC1, SMDT1, RNF6, RNF7, RNF4, RNF5, EPM2A, MISP, ACTR5, XPNPEP3, ACTR2, IDUA, HIPK1, NAPG, LARP1, LMLN,
CDKN1A, TMEM127, SLC35B2, SLC35B4, PELP1, S100A9, S100A8, S100A4, S100A7, S100A6, S100A1, BIRC2, RPGR, SEC24D, SEC24C, PMEL, COPZ1, COPZ2, RUVBL1, RUVBL2, SHB, DYNC2H1, NUDCD1, GMNN, NUDT12,
STX3, STX4, STX7, STX6, RPS3A, DRG2, LRSAM1, BRCA1, BRCA2, KIF24, CFAP91, SMURF1, TFRC, INSIG1, KYNU, UVRAG, COPG2, TIPIN, PLK3, PLK2, PLK5, PLK4, ATP8B2, ATP8B1, ATP8B4,
STC1, STC2, DPPA3, NDUFV2, IVD, IVL, NRDC, NEB, PFDN2, PFDN5, PFDN4, PFDN6, MTHFS, DTNB, PDE4DIP, LATS2, DDOST, MCOLN1, PRSS36, HMGN1, MX1, ERLIN1, ERLIN2, CRIP1, TNFAIP8,
HYCC1, HEPACAM2, GCC2, DAB2IP, TRDN, TTPA, MCC, FERMT1, MCU, NISCH, DNAJB11, MDM2, WWTR1, ROMO1, CD63, CD68, SRP68, PKN1, PKN2, KCNE2, KCNE1, CSNK1D, ISCU, UMODL1, DCP1A
